abnormal chromatin organization during vegetative growth
Schizosaccharomyces pombe, PomBase single-locus phenotype annotations

A cellular process phenotype in which any process of chromatin organization is abnormal in the vegetative growth phase of the life cycle. Chromatin organization results in the specification, formation or maintenance of the physical structure of eukaryotic chromatin.

Identifier: FYPO:0001352
Synonyms: abnormal chromatin organisation during vegetative growth
Parent terms: is a abnormal chromatin organization
Child terms with annotated genes: abnormal nucleosome positioning (29); abnormal heterochromatin assembly (32); abnormal CENP-A containing chromatin organization (29); abnormal nucleolar chromatin organization (3); abnormal chromatin organization resulting in peripheral chromatin distribution (3); abnormal nucleosome organization (2); decreased Tf body formation (7); decreased protein exchange at pericentric heterochromatin (2); increased protein exchange at pericentric heterochromatin (3); decreased protein exchange at subtelomeric heterochromatin (1); decreased histone exchange at silent mating-type cassette during vegetative growth (1); decreased histone exchange at transposable element during vegetative growth {EXACT="decreased histone exchange at transposable element during vegetative growth"} (1); decreased histone exchange at protein coding gene during vegetative growth {EXACT="decreased histone exchange at protein coding gene during vegetative growth"} (1); abnormal DNA replication-dependent nucleosome assembly (4); decreased Tf body tethering to centromere (5); increased Tf body tethering to centromere (1); increased chromatin mobility (2); abnormal chromatin organization during mitotic G2 phase (1); decreased chromatin mobility (1)

Genes whose perturbation gives this phenotype (15):
- ntu1 (regulatory protein ntu1): ntu1delta (deletion, microscopy) PMID:40015273
- nda2 (tubulin alpha 1): nda2-KM52 (unknown, microscopy) PMID:7334057; nda2-KM52 (unknown, microscopy) PMID:6887244
- asf1 (histone H3-H4 chaperone Asf1): asf1-33 (amino_acid_mutation, Not assayed or wild type, gel electrophoresis) PMID:22291963
- nbs1 (Mre11 complex BRCT domain subunit Nbs1): nbs1delta (deletion, microscopy) PMID:12944481
- mre11 (Mre11 nuclease): mre11delta (deletion, microscopy) PMID:12944481
- rad50 (DNA repair protein Rad50): rad50delta (deletion, microscopy) PMID:12944481
- pcf2 (CAF assembly factor complex subunit B Pcf2): pcf2delta (deletion, cell growth assay) PMID:18761674
- nda3 (beta-1 tubulin): nda3-KM311 (amino_acid_mutation, Not assayed or wild type, microscopy) PMID:6887244; nda3-KM311 (amino_acid_mutation, microscopy) PMID:7334057
- ntu2 (membrane-tethered transcription factor): ntu2delta (deletion, microscopy) PMID:40015273
- cut14 (condensin complex SMC subunit Smc2): cut14+ (wild_type, Knockdown, Other) PMID:33153481
- mrp1 (ncRNA): mrp1-B7 (nucleotide_mutation, Not assayed or wild type, microscopy) PMID:8887563; mrp1-RR90 (partial_nucleotide_deletion, Not assayed or wild type, microscopy) PMID:8887563
- ams2 (GATA-type transcription factor Ams2): ams2::ura4 (disruption, Null, gel electrophoresis) PMID:12535531
- set2 (histone lysine H3-K36 methyltransferase Set2): set2delta (deletion, microscopy) PMID:26205977
- pcf1 (histone H3-H4 chaperone, CAF assembly factor (CAF-1) complex subunit A Pcf1): pcf1delta (deletion, cell growth assay) PMID:18761674
- lid2 (Lid2 complex histone demethylase subunit Lid2): lid2-j (unknown, Not assayed or wild type, cell growth assay) PMID:18957202

Further genes annotated to more specific terms (91):
abo1, acr1, ago1, atf1, bdf2, bqt4, caf1, cbp1, ccp1, cdc2, cdc20, cdc73, cid14, clr3, clr4, clr6, cnp1, cpn1, ctt1, cut8, dbl2, dbp7, dcr1, efm2, epe1,
fft3, fkh2, gpd1, hht1, hht2, hht3, hip1, hos2, hrp1, hrp3, hst2, hst4, htb1, iec1, ies6, leo1, lsd1, mad2, mal2, mcl1, mcm2, med15, mis12, mis14, mis15,
mis16, mis17, mis18, mis4, mis6, mit1, mkt1, mot2, mst2, nap1, nuc1, paf1, pht1, pku70, pku80, pmt3, pob3, pol1, prp16, rbm10, rep2, rik1, rpt3, rpt4, rrn5,
rrp6, rtt109, scm3, sfh1, sim4, sir2, snf21, spt16, spt6, sre1, swi6, tas3, tls1, top1, tpr1, tri1
